# protein-glutamine gamma-glutamyltransferase activity (GO:0003810)

Organism: Homo sapiens
Source: miEAA, GO Annotations indirect mature

microRNAs (33):
hsa-miR-124-3p, hsa-miR-127-3p, hsa-miR-1285-3p, hsa-miR-1289, hsa-miR-129-5p, hsa-miR-143-3p, hsa-miR-148b-3p, hsa-miR-155-5p, hsa-miR-181b-2-3p, hsa-miR-26b-5p, hsa-miR-30a-5p, hsa-miR-3194-3p, hsa-miR-3198, hsa-miR-34a-5p, hsa-miR-361-3p, hsa-miR-375-3p, hsa-miR-380-3p, hsa-miR-4294, hsa-miR-4309, hsa-miR-431-5p, hsa-miR-4534, hsa-miR-4708-5p, hsa-miR-4770, hsa-miR-4775, hsa-miR-5691,
hsa-miR-590-3p, hsa-miR-6088, hsa-miR-6514-5p, hsa-miR-6805-3p, hsa-miR-7-5p, hsa-miR-8055, hsa-miR-8082, hsa-miR-924
